Organism: Homo sapiens
Source: miEAA, NPInter mature

microRNAs (1):
- hsa-miR-106a-3p

microRNA set: RP11-22P6.2
